Ataxia-telangiectasia
Homo sapiens, Enrichr library Rare Diseases AutoRIF Gene Lists

Set type: genes associated with a disease
Resource: https://amp.pharm.mssm.edu/geneshot/

Genes (102):
AFP, APC, APTX, ATM, ATR, ATRIP, BAX, BCL2, BCR, BID, BLM, BRCA1, BRCA2, BRIP1, CASP3, CASP8, CCNB1, CD4, CDC25A, CDC25C, CDC6, CDC7, CDH1, CDK1, CDK2,
CDKN1A, CDKN1B, CDKN2A, CDS1, CHEK1, CHEK2, CLSPN, DCLRE1C, E2F1, ERBB2, EXO1, FANCD2, FANCI, FAS, GADD45A, GAN, H2AX, HIF1A, HUS1, IKBKB, KAT5, LIG4, MDC1, MDM2, MGMT,
MLH1, MRE11, MSH2, MTOR, MYC, NBN, NPAT, PALB2, PARP1, PCNA, PI3, PLK1, PML, POT1, PPM1D, PRKDC, PTEN, RAD1, RAD17, RAD50, RAD51, RAD52, RAG2, RBBP8, RELA,
REN, RNF8, RPA1, RPA2, SIRT1, SP1, STAT3, STK11, TERF2, TERT, TGFB1, TNF, TOP2A, TOPBP1, TP53, TP53BP1, TRIM28, TRIM29, UCN, WEE1, WRN, XPA, XPC, XRCC1, XRCC4,
XRCC5, XRCC6
